microRNA set: Cervix Endometrial Stromal Tumor
Species: Homo sapiens
Database: miEAA, HMDD precursor

microRNAs (1):
hsa-mir-200a
